GO term: D-amino-acid oxidase activity
Species: Mus musculus
Database: Gene Ontology annotations
Description: Catalysis of the reaction: a D-alpha-amino acid + H2O + O2 = a 2-oxocarboxylate + H2O2 + NH4+.
Identifier: GO:0003884
Parent terms: is a primary methylamine oxidase activity
Child terms with annotated genes: D-aspartate oxidase activity (1); glycine oxidase activity (1); D-glutamate oxidase activity (1)
Aspect: molecular function
Evidence codes: EXP inferred from experiment; IBA biological aspect of ancestor; IDA direct assay; IEA electronic annotation; ISO sequence orthology

Genes annotated directly (2):
- Dao (D-amino acid oxidase): enables, EXP PMID:1355365; IDA PMID:20567862; IDA PMID:20603179; IDA (part of amino acid catabolic process; occurs in brain; occurs in peroxisomal matrix) PMID:25214427; 5 more
- Ddo (D-aspartate oxidase): enables, IEA
